Organism: Homo sapiens
Source: Harmonizome dataset DISEASES Curated Gene-Disease Association Evidence Scores 2025
Set type: disease
Association: gene-disease associations by integrating evidence from manual literature curation
Measurement: association by literature curation

Genes (20):
ABCB7 NPM1 FLT3 ZBTB16 KIT MYH11 CBFB RUNX1 AANAT NRAS PML STAT5B ABL1 KRAS RARA RUNX1T1 NUMA1 ABCA3 BCR AARS1

Gene set: Leukemia
A cancer that affects the blood or bone marrow characterized by an abnormal proliferation of blood cells.. A progressive, malignant disease of the blood-forming organs, characterized by distorted proliferation and development of leukocytes and their precursors in the blood and bone marrow. Leukemias were originally termed acute or chronic based on life expectancy but now are classified according to cellular maturity. Acute leukemias consist of predominately immature cells; chronic leukemias are composed of more mature cells. (From The Merck Manual, 2006)|A malignant (clonal) hematologic disorder, involving hematopoietic stem cells and characterized by the presence of primitive or atypical myeloid or lymphoid cells in the bone marrow and the blood. Leukemias are classified as acute or chronic based on the degree of cellular differentiation and the predominant cell type present. Leukemia is usually associated with anemia, fever, hemorrhagic episodes, and splenomegaly. Common leukemias include acute myeloid leukemia, chronic myelogenous leukemia, acute lymphoblastic or precursor lymphoblastic leukemia, and chronic lymphocytic leukemia. Treatment is vital to patient survival; untreated, the natural course of acute leukemias is normally measured in weeks or months, while that of chronic leukemias is more often measured in months or years. (Experimental Factor Ontology, EFO_0000565)
